# Gap junction trafficking

Organism: Homo sapiens
Source: miEAA, miRPathDB Reactome mature

microRNAs (2):
- hsa-miR-382-3p
- hsa-miR-4272
